Compounds and their targets, Probes & Drugs
Organism: Homo sapiens
Each line gives the genes, then the name.

SRTA (covalent; biochemical pActivity 4.81); TPR (biochemical pActivity 5.48); GSR (biochemical pActivity 4.19) -> Antitrypanosomal agent 1
SRTA (covalent; biochemical pActivity 5.56; cellular pActivity 6.3) -> ML346
SRTA (covalent; biochemical pActivity 5.87) -> PD137692
SRTA_2 (inhibitor; covalent) -> ML346
SRTB (inhibitor; covalent); SRTA (inhibitor; covalent) -> PD194898
SRY1 (substrate; covalent) -> PD194724
SSPA (covalent) -> PD136580
SSPA (covalent) -> PD136584
SSPA (covalent) -> PD136590
SSPA (covalent) -> PD136596
SSPA (covalent) -> PD136600
SSPA (covalent; biochemical pActivity 4.63) -> PD136602
SSPA (covalent; biochemical pActivity 4.89) -> PD136588
SSPA (covalent; biochemical pActivity 4.96) -> PD136578
SSPA (covalent; biochemical pActivity 5.0) -> PD136582
SSPA (covalent; biochemical pActivity 5.02) -> PD136594
SSPA (covalent; biochemical pActivity 5.03) -> PD136592
SSPA (covalent; biochemical pActivity 5.09) -> PD136579
SSPA (covalent; biochemical pActivity 5.09) -> PD136586
SSPA (covalent; biochemical pActivity 5.11) -> PD136629
SSPA (covalent; biochemical pActivity 5.21) -> PD136598
SSSIM (biochemical pActivity 5.44) -> PD095820
SSTR1 (agonist; biochemical pActivity 8.5); SSTR5 (agonist; biochemical pActivity 9.4) -> L-817,818
SSTR1 (agonist; biochemical pActivity 8.8) -> L-797,591
SSTR1 (biochemical pActivity 5.3); HRH1 (biochemical pActivity 6.04); SSTR5 (cellular pActivity 6.74) -> PD088957
SSTR1 (biochemical pActivity 5.34; cellular pActivity 5.34); SSTR4 (biochemical pActivity 8.35; cellular pActivity 8.88) -> PD241545
SSTR1 (biochemical pActivity 5.35); SSTR5 (cellular pActivity 8.52) -> CHEMBL1080585
SSTR1 (biochemical pActivity 5.37); SSTR4 (biochemical pActivity 8.47; cellular pActivity 9.7) -> SSTR4 agonist 2
SSTR1 (biochemical pActivity 6.07; cellular pActivity 6.07); SSTR4 (biochemical pActivity 8.43; cellular pActivity 8.91) -> CHEMBL3421842
SSTR1 (biochemical pActivity 6.23) -> PD184967
SSTR1 (biochemical pActivity 6.27) -> PD184959
SSTR1 (biochemical pActivity 6.49) -> PD184957
SSTR1 (biochemical pActivity 6.58) -> PD184965
SSTR1 (biochemical pActivity 6.61) -> Des-AA1,2,5-[D-Nal8,IAmp9]SRIF
SSTR1 (biochemical pActivity 6.72); SSTR4 (biochemical pActivity 6.03); SSTR3 (biochemical pActivity 6.1) -> Des-AA1,2,5,12,13-[D-Trp8,IAmp9]SRIF
SSTR1 (biochemical pActivity 6.75); SSTR4 (biochemical pActivity 6.38) -> PD184971
SSTR1 (biochemical pActivity 6.82) -> PD184979
SSTR1 (biochemical pActivity 6.95) -> PD184953
SSTR1 (biochemical pActivity 7.12) -> PD184983
SSTR1 (biochemical pActivity 7.15) -> PD184969
